# neurogenic-type arthrogryposis multiplex congenita-2

Organism: Xenopus laevis
Source: Alliance of Genome Resources disease annotations
Evidence codes: IEA electronic annotation

An arthrogryposis multiplex congenita that is characterized by congenital contractures at the elbows and knees, myopathy, absence of muscle spindles, congenital heart disease and spinal motor neuron depletion, and has material basis in autosomal recessive inheritance of homozygous mutation in the endoplasmic reticulum-golgi intermediate compartment protein 1 gene (ERGIC1) on chromosome region 5q35.

Associated genes (2):
- ergic1.L (endoplasmic reticulum-golgi intermediate compartment 1 L homeolog): implicated via orthology, IEA based on ERGIC1 (Hsa)
- ergic1.S (endoplasmic reticulum-golgi intermediate compartment 1 S homeolog): implicated via orthology, IEA based on ERGIC1 (Hsa)

Identifier: DOID:0090124
Synonyms: AMC2; AMCN; AMC, neurogenic type; arthrogryposis multiplex congenita neurogenic type; neurogenic arthrogryposis multiplex congenita; neurogenic arthrogryposis multiplex congenita 2
Parent terms: is a arthrogryposis multiplex congenita
